Phenotype: increased DNA recombination at telomere following meiotic cell cycle
Species: Schizosaccharomyces pombe
Database: PomBase single-locus phenotype annotations
Description: A cellular process phenotype in which the occurrence of DNA recombination is increased in telomeric regions in haploid cells that have undergone meiosis, sporulation and spore germination.
Identifier: FYPO:0005406
Synonyms: increased recombination at telomere following meiotic cell cycle
Parent terms: is a abnormal DNA recombination

Genes whose perturbation gives this phenotype (1):
- pku80 (Ku domain protein Pku80): pku80delta (deletion, gel electrophoresis) PMID:12930956
